Gene set: Fasting hyperinsulinemia
Species: Homo sapiens
Database: Enrichr library DisGeNET
Set type: genes associated with a disease
Resource: https://www.disgenet.org

Genes (9):
CDKN2C, MEN1, CDKN1B, GCK, CDKN1A, INSR, LMNA, HADH, CDKN2B
